ZNF529 (zinc finger protein 529)
Homo sapiens, ChEA3 tissue library, lung

Content: genes co-expressed with the factor in samples of this tissue

Co-expressed genes (300):
ZNF506, LINC00680, TBC1D32, ZNF519, ZNF493, HELB, CRYBB2P1, POLR1HASP, HLA-L, ZNF793, MCF2L2, ACSM2A, KCNB1, RP11-308D16.2, ALG11, NXNL2, MTO1, RP5-1063M23.3, ZNF788P, AC073333.1, MYLK3, ZKSCAN3, ZSCAN30, ASPA, CECR7,
CCDC169, AC008072.1, ACOT11, SLC22A25, ZNF37BP, IGFL4, AGO3, RP11-381O7.3, PGBD2, DYNAP, ZNF670-ZNF695, GADL1, ANKRD20A3P, CYP46A1, ZNF471, ERVW-1, MTRFR, EYS, RPS6KA5, CTD-2554C21.2, CFAP69, UNC80, CYB5R4, RP11-9J18.1, RP11-153M7.3,
FAM221A, CCDC122, RP11-307A17.2, RDH16, TPH2, FAM228B, RGSL1, ZC3H11D, AP002962.1, SFXN2, RP11-402K9.1, PCDHA4, FGF13, TECRL, EFCAB3, CYB5R5, PARP15, FBXO15, SLC35E3, RP11-484L7.2, ANKLE1, ZNF445, ODF2L, C4BPB, RP11-526A4.1,
CCDC30, ZNF562, KIAA2012, TEX9, CACNB4, TTC34, EPPIN, APOL4, RGMA, PUS7L, RP11-646I6.3, AL023806.1, CLN5, ZNF585A, GYG2P1, FAM47E, PGM5P2, ACSM2B, SCART1, CCDC125, ASB3, DPY19L2P2, HTN1, RP11-536C10.3, ZNF667,
DDHD1, GALR1, ZNF429, USP33, WTIP, ZNF773, STK33, B4GALNT2, RP11-726G1.1, TTC7B, RP11-47I22.4, SLCO1A2, GLIPR1L2, ADAMTSL3, PACRGL, KIF6, CCDC148, ABHD12B, RP1-76C18.1, CFAP92, HTN3, TCAF2, CA5B, INTU, TMEM182,
KIAA1328, SERPINA10, SPTLC3, ANKRD20A8P, LDHAL6CP, TPTEP1, NIBAN3, HTRA4, SHPRH, ZNF555, TMEM212, KLHL33, RP11-74M13.4, ABCA9, SPATA6L, INO80C, RP11-10O17.1, LINC02898, RP5-1000K24.2, POTEC, MED9, OPHN1, RP11-504P24.3, XKR9, UTS2B,
KPNA5, L2HGDH, OR4A14P, STK3, SHC4, FSIP2, ABRAXAS1, GSG1, MGAT4C, MAB21L3, NANOG, CAPS2, SULT1C5P, SULT1B1, GK5, SRD5A1, CHP2, ZNF383, LRRTM4, NEGR1, ADAM32, ATP10B, PATE4, CHMP1B2P, ABCC9,
LRRC57, MROH7, ZFP14, ZDHHC15, CHRNA7, C4orf36, REDIC1, HERC2P5, MIPOL1, CCDC90B, C12orf60, C15orf40, HERC2P8, ZNF891, ORC4, ZNF675, A1BG, RP11-226E21.4, ZNF571, TRIM73, DNAH8, RPL3L, FAM241A, NOPCHAP1, LCLAT1,
CA5A, FAM186A, EFCAB6, NOS1, UGT8, FAM153B, GNRHR2, ZNF568, ZNF780A, AC008132.13, RP11-192H23.4, CYP3A5, ZNF480, SLC22A20P, ADH4, CYSLTR1, RASEF, TBC1D8B, KCNK6, TCTN1, COL28A1, ALG10B, CDH8, FRK, CPN2,
NAPG, SPINK9, WDPCP, BBS5, ATP9B, REXO1L1P, DUX4L26, GSTM2, FGGY, ZNF726, RP1L1, UNC13C, EPB41L4A, PDE6A, CCDC144BP, RP1-274L7.4, KIR3DX1, SKINT1L, RP11-749H20.3, CES3, ANKRD20A19P, MPPED2, SLC14A2, MYORG, DELEC1,
CCDC171, LRTM3, BLOC1S6, RILPL2, GOLGA8R, HINFP, SLC38A9, TEX35, GTF2IP13, NFX1, C2CD3, PPIP5K2, ZNF224, CT476828.21, CT476828.5, TIGD1, ZNF280D, AC024560.3, TMEM45A, TCF23, CEP43, DUX4L19, OPRM1, METTL21A, ZNF785,
HERC2P4, SYCP1, CCDC144A, SLC2A5, UGGT2, CFAP54, ZNF124, DLGAP2, SPP2, SCAND2P, FRRS1L, XRCC2, MBD5, LCN15, C2orf81, ZNF556, DMAC2L, STARD8, ATXN3, FOXD4L5, FTO, PPP5D1P, TTC6, FERRY3, KCNC4
